# PMC3998839 F1

Organism: Homo sapiens
Source: Enrichr library PFOCR Pathways 2023
Set type: genes read from a pathway figure of a published paper
Resource: https://pfocr.wikipathways.org/

Genes (12):
EEF2K, PDK1, IGF1, HIF1A, PTEN, BCL2, BAD, PDCD4, EGF, TSC1, TSC2, RHEB

Study: PMC3998839
